Gene set: Muscle Weakness
Species: Homo sapiens
Database: Enrichr library DisGeNET
Set type: genes associated with a disease
Resource: https://www.disgenet.org

Genes (338):
SEPTIN9, A2ML1, AAAS, ABCC8, ABHD5, ACAD9, ACADVL, ACHE, ACTA1, ACY1, ADA2, AFG3L2, AGK, AGL, ALAS2, ALG2, ALS2, AMPD1, ANO5, APP, APTX, AR, ARMC5, ATP1A3, ATP7A,
ATXN1, B3GALNT2, B4GAT1, BCL2, BCS1L, BEST1, BICD2, BIN1, BRAF, C9orf72, CACNA1A, CAMKMT, CAPN3, CASK, CASQ1, CAV1, CAV3, CCL2, CCN2, CCN6, CCND3, CCR6, CEP126, CFL2, CHKB,
CHRNA4, CHRNB1, CHRND, CNNM2, COL12A1, COL1A1, COL1A2, COL4A1, COL6A2, COL6A3, COQ7, CPLANE1, CPT2, CRPPA, CSF2, CSF3, CYP27A1, CYP2R1, D2HGDH, DAG1, DARS2, DCAF7, DES, DMD, DMPK,
DNAJC19, DNM2, DOK7, DPM3, DYSF, EEF1A2, EIF3K, ERCC6, ERCC8, ERLIN2, ETFA, ETFB, ETFDH, EXOSC8, EXT1, EXT2, FBN1, FBN2, FGF23, FHL1, FKRP, FKTN, FLNC, FMR1, FOXC2,
FOXE1, FOXRED1, FSD1, FSD1L, FXN, GAA, GBE1, GCK, GFPT1, GJA1, GLDN, GMPPB, GNAS, GNE, GPI, GSK3B, GTF2IRD1, GYG1, HAMP, HBB, HEXB, HJV, HLA-B, HLA-DRB1, HMBS,
HSD17B6, HSPB1, HSPG2, IFIH1, IGF1, IGFALS, IL12B, IMMT, INS, IRF5, ISCU, KAT6B, KCNJ11, KIF1B, KLHL41, KRAS, L1CAM, LARGE1, LMNA, LPIN1, LYRM7, LZTR1, MATR3, MET, MFN2,
MGAM, MICA, MIP, MLX, MMD, MPZ, MT-CO1, MT-CO2, MT-CO3, MT-ND1, MT-ND4, MT-ND5, MT-ND6, MT-TE, MT-TF, MT-TH, MT-TI, MT-TK, MT-TL1, MT-TP, MT-TQ, MT-TS1, MT-TS2, MT-TW, MTHFR,
MTM1, MTMR14, MYF6, MYH14, MYH2, MYH3, MYH7, MYH8, MYOT, NAGA, NCAM1, NDRG1, NDUFA1, NDUFA11, NDUFAF1, NDUFAF2, NDUFAF3, NDUFAF4, NDUFAF5, NDUFB3, NDUFB9, NDUFS1, NDUFS2, NDUFS3, NDUFS4,
NDUFS6, NDUFV1, NDUFV2, NEB, NEFL, NELFE, NEU1, NF1, NFU1, NKX2-1, NKX2-5, NPTX2, NRAS, NTF3, NUBPL, OPTN, PABPN1, PAX8, PCNA, PDE11A, PDE8B, PDX1, PEX11B, PEX5, PFKM,
PFN1, PGD, PHKA1, PHKB, PIEZO2, PKM, PLF, PLP1, PMM2, PMP22, POLG, POMGNT1, POMGNT2, POMK, POMT1, POMT2, PRKAA1, PRKAA2, PRKAB1, PRKACA, PRKAR1A, PRNP, PRPF6, PRPS1, PSAP,
PSMB8, PTPN11, PYGM, RAF1, RASA2, RBCK1, REN, RIMS2, RIT1, RNMT, RRAS, RXYLT1, RYR1, RYR2, SCN11A, SCN4A, SCN8A, SCNN1B, SCNN1G, SDHA, SDHAF1, SDHD, SELENON, SFRP4, SGCA,
SHBG, SI, SLC22A5, SLC25A19, SLC25A20, SLC25A26, SLC25A4, SLC26A4, SLC33A1, SLC34A1, SLC34A3, SLC7A7, SMARCB1, SMN1, SMN2, SMPD1, SNAP25, SNRPN, SNURF, SOD1, SOS1, SOS2, SPARC, SPR, SPRR2A,
STAC3, STIM1, STMN1, SURF1, SYNE1, SYT2, TANGO2, TBCD, TCN2, TGFB1, TIMMDC1, TMEM126B, TMEM165, TNFRSF11B, TNPO3, TNS3, TP53, TPM1, TPM2, TPM3, TRH, TRIM2, TSFM, TSHR, TTC19,
TTN, TTPA, TTR, TWNK, TXNRD1, UTRN, VCP, VGF, VRK1, XK, XYLT2, ZC4H2, ZMPSTE24
